microRNA set: GUAGUUG
Species: Homo sapiens
Database: miEAA, miRBase Seed family mature

microRNAs (1):
hsa-miR-4703-3p
